Scleroderma, Systemic
Homo sapiens, Harmonizome dataset dbGAP Gene-Trait Associations

Set type: trait
Association: gene-trait associations curated from genetic association studies
Measurement: genetic association by data aggregation from genome-wide association and other genetic association studies

Genes (9):
- HLA-DRA (major histocompatibility complex, class II, DR alpha)
- NOTCH4 (notch receptor 4)
- HLA-DPA1 (major histocompatibility complex, class II, DP alpha 1)
- HLA-DPB1 (major histocompatibility complex, class II, DP beta 1)
- TNPO3 (transportin 3)
- CD247 (CD247 molecule)
- STAT4 (signal transducer and activator of transcription 4)
- SOX5 (SRY-box transcription factor 5)
- GRB10 (growth factor receptor bound protein 10)
